natural killer cell activation involved in immune response
Bos taurus, Gene Ontology annotations

The change in morphology and behavior of a natural killer cell resulting from exposure a cytokine, chemokine, cellular ligand, or soluble factor, leading to the initiation or perpetuation of an immune response.

Identifier: GO:0002323
Parent terms: is a lymphocyte activation involved in immune response; is a natural killer cell activation; part of innate immune response
Child terms with annotated genes: natural killer cell degranulation (2)
Aspect: biological process
Evidence codes: IBA biological aspect of ancestor; IEA electronic annotation

Genes annotated directly (1):
- CD244 (CD244 molecule): involved in, IEA

Genes annotated directly: involved in, IBA (28):
IFNAB P07348 IFN-tau-c1 INFAF IFNAD IFNT2 LOC618947 LOC112447878 IFN-TAU LOC132345931 LOC783912 IFNAC IFNAG LOC112445660 A0A3Q1LPD3 IFNAH LOC781948 IFNT3 IFNE IFNK LOC784525 LOC523509 IFNW1 LOC523244 IFNB1
IFNB3 IFNB2 IFNAA

Further genes annotated to more specific terms (2):
- CORO1A (coronin 1A)
- NKG7 (natural killer cell granule protein 7)
